Therapeutic Target Database, successful target

Drugs by highest clinical status
Approved: Penicillamine (inhibitor)
Phase 2: Ro-24-7429 (modulator); ALX-40-4C (modulator)
Phase 1/2: Anti-HIV ribozyme therapy (modulator)
Terminated: EM-2487 (inhibitor)
Investigative: Durhamycin A (inhibitor); CGP 40336A (inhibitor)

Function: Extracellular circulating Tat can be endocytosed by surrounding uninfected cells via the binding to several surface receptors such as CD26, CXCR4, heparan sulfate proteoglycans (HSPG) or LDLR. Neurons are rarely infected, but they internalize Tat via their LDLR. Endosomal low pH allows Tat to cross the endosome membrane to enter the cytosol and eventually further translocate into the nucleus, thereby inducing severe celldysfunctions ranging from cell activation to cell death. Through its interaction with nuclear HATs, Tat is potentially able to control the acetylation-dependent cellular gene expression. Tat seems toinhibit the HAT activity of KAT5/Tip60 and TAF1, and consequently modify the expression of specific cellular genes. Modulates the expression of many cellular genes involved in cell survival, proliferation or in coding for cytokines (such as IL10) or cytokine receptors. May be involved in the derepression of host interleukin IL2 expression. Mediates the activation of cyclin- dependent kinases and dysregulation of microtubule network. Tat plays a role in T-cell and neurons apoptosis. Tat induced neurotoxicity and apoptosis probably contribute to neuroAIDS. Host extracellular matrix metalloproteinase MMP1 cleaves Tat and decreases Tat's mediated neurotoxicity. Circulating Tat also acts as a chemokine-like and/or growth factor-like molecule that binds to specific receptors on the surface of the cells, affecting many cellular pathways. In the vascular system, Tat binds to ITGAV/ITGB3 and ITGA5/ITGB1 integrins dimers at the surface of endothelial cells and competes with bFGF for heparin-binding sites, leading to an excess of soluble bFGF. Binds to KDR/VEGFR-2. All these Tat-mediated effects enhance angiogenesis in Kaposi's sarcoma lesions.
Class: Lentiviruses Tat family
Synonyms: Transactivating regulatory protein; TAT protein
Gene: HIV tat
Target: Human immunodeficiency virus Tat protein (HIV tat)
